Disease: amelogenesis imperfecta hypomaturation type 2A2
Species: Homo sapiens
Database: Rat Genome Database disease ontology annotations
Description: An amelogenesis imperfecta that has material basis in homozygous mutation in the matrix metalloproteinase-20 gene (MMP20).
Identifier: DOID:0110060
Synonyms: AI2A2; amelogenesis imperfecta hypomaturation type IIA2; amelogenesis imperfecta, pigmented hypomaturation type, 2; amelogenesis imperfecta type IIA2
Parent terms: is a autosomal recessive disease; is a Amelogenesis Imperfecta Hypomaturation Type
Evidence codes: EXP inferred from experiment; IAGP association of genotype and phenotype; ISS sequence or structural similarity

Genes annotated directly (1):
- MMP20 (matrix metallopeptidase 20): EXP from CTD; IAGP from ClinVar; IAGP from OMIM; 5 more
